# ERP44

Organism: Homo sapiens
Source: Enrichr library BioPlex 2017
Set type: proteins that physically interact with the named protein or belong to its complex
Resource: http://bioplex.hms.harvard.edu/

Genes (27):
- BCOR (BCL6 corepressor)
- BTD (biotinidase)
- CASP3 (caspase 3)
- DAPK1 (death associated protein kinase 1)
- DCP1B (decapping mRNA 1B)
- ERO1B (endoplasmic reticulum oxidoreductase 1 beta)
- FIGN (fidgetin, microtubule severing factor)
- FN1 (fibronectin 1)
- GNL3L (G protein nucleolar 3 like)
- HOXA5 (homeobox A5)
- ITPKC (inositol-trisphosphate 3-kinase C)
- MEX3A (mex-3 RNA binding family member A)
- MIGA1 (mitoguardin 1)
- POLD2 (DNA polymerase delta 2, accessory subunit)
- PRIM2 (DNA primase subunit 2)
- PXDN (peroxidasin)
- RBBP8 (RB binding protein 8, endonuclease)
- RPIA (ribose 5-phosphate isomerase A)
- STXBP4 (syntaxin binding protein 4)
- SUMF1 (sulfatase modifying factor 1)
- TGFB1 (transforming growth factor beta 1)
- TNIP1 (TNFAIP3 interacting protein 1)
- UBE2Q1 (ubiquitin conjugating enzyme E2 Q1)
- ZFPM1 (zinc finger protein, FOG family member 1)
- ZMYM1 (zinc finger MYM-type containing 1)
- ZNF212 (zinc finger protein 212)
- ZNF777 (zinc finger protein 777)
